Disease: Cutaneous Melanoma
Species: Homo sapiens
Database: DisGeNET, curated associations
UMLS: C0151779
Class: Neoplastic Process

Associated genes (41):
- BAP1 (BRCA1 associated deubiquitinase 1): score 0.80; CGI, CTD, GENOMICS_ENGLAND; 2 papers
- CDKN2A (cyclin dependent kinase inhibitor 2A): score 0.70; CGI, CTD; 1 papers
- MITF (melanocyte inducing transcription factor): score 0.63; CGI, CTD; 1 papers
- BRAF (B-Raf proto-oncogene, serine/threonine kinase): score 0.50; CGI; 0 papers
- CDK4 (cyclin dependent kinase 4): score 0.50; CGI; 0 papers
- KIT (KIT proto-oncogene, receptor tyrosine kinase): score 0.50; CGI; 0 papers
- NRAS (NRAS proto-oncogene, GTPase): score 0.50; CGI; 0 papers
- TP53 (tumor protein p53): score 0.50; CGI; 0 papers
- XPC (XPC complex subunit, DNA damage recognition and repair factor): score 0.45; CGI; 0 papers
- PTEN (phosphatase and tensin homolog): score 0.44; CGI; 0 papers
- RAC1 (Rac family small GTPase 1): score 0.44; CGI; 0 papers
- RAF1 (Raf-1 proto-oncogene, serine/threonine kinase): score 0.44; CGI; 0 papers
- CTNNB1 (catenin beta 1): score 0.43; CGI; 0 papers
- GNA11 (G protein subunit alpha 11): score 0.43; CGI; 0 papers
- HRAS (HRas proto-oncogene, GTPase): score 0.42; CGI; 0 papers
- PIK3CA (phosphatidylinositol-4,5-bisphosphate 3-kinase catalytic subunit alpha): score 0.41; CGI; 0 papers
- MAP2K2 (mitogen-activated protein kinase kinase 2): score 0.41; CGI; 0 papers
- ERCC3 (ERCC excision repair 3, TFIIH core complex helicase subunit): score 0.40; CGI; 0 papers
- PPP6C (protein phosphatase 6 catalytic subunit): score 0.40; CGI; 0 papers
- MAP2K1 (mitogen-activated protein kinase kinase 1): score 0.40; CGI; 0 papers
- ERCC2 (ERCC excision repair 2, TFIIH core complex helicase subunit): score 0.36; CGI; 0 papers
- CCND1 (cyclin D1): score 0.35; CGI; 0 papers
- RET (ret proto-oncogene): score 0.33; CGI; 0 papers
- AKT1 (AKT serine/threonine kinase 1): score 0.32; CGI; 0 papers
- ERCC4 (ERCC excision repair 4, endonuclease catalytic subunit): score 0.32; CGI; 0 papers
- ERCC5 (ERCC excision repair 5, endonuclease): score 0.32; CGI; 0 papers
- STK11 (serine/threonine kinase 11): score 0.32; CGI; 0 papers
- CNR1 (cannabinoid receptor 1): score 0.31; CTD; 1 papers
- CREB1 (cAMP responsive element binding protein 1): score 0.31; CTD; 1 papers
- NF1 (neurofibromin 1): score 0.31; CGI; 0 papers
- PDGFRA (platelet derived growth factor receptor alpha): score 0.31; CGI; 0 papers
- ALK (ALK receptor tyrosine kinase): score 0.30; CGI; 0 papers
- CUX1 (cut like homeobox 1): score 0.30; CGI; 0 papers
- DDB2 (damage specific DNA binding protein 2): score 0.30; CGI; 0 papers
- ERBB4 (erb-b2 receptor tyrosine kinase 4): score 0.30; CGI; 0 papers
- GNAQ (G protein subunit alpha q): score 0.30; CGI; 0 papers
- PAK1 (p21 (RAC1) activated kinase 1): score 0.30; CGI; 0 papers
- XPA (XPA, DNA damage recognition and repair factor): score 0.30; CGI; 0 papers
- TRRAP (transformation/transcription domain associated protein): score 0.30; CGI; 0 papers
- STAG2 (STAG2 cohesin complex component): score 0.30; CGI; 0 papers
- JMJD6 (jumonji domain containing 6, arginine demethylase and lysine hydroxylase): score 0.30; CTD; 1 papers
